# AKT2 (AKT serine/threonine kinase 2)

Organism: Homo sapiens
Source: KEA3, Cheng.KSIN library
Content: kinase-substrate interactions compiled by Cheng and colleagues

Substrates (15):
- ANKRD2 (ankyrin repeat domain 2)
- CBY1 (chibby 1, beta catenin antagonist)
- CHUK (component of inhibitor of nuclear factor kappa B kinase complex)
- CTNNB1 (catenin beta 1)
- EDC3 (enhancer of mRNA decapping 3)
- ESR1 (estrogen receptor 1)
- EZR (ezrin)
- FLNC (filamin C)
- GAPDH (glyceraldehyde-3-phosphate dehydrogenase)
- H3C1 (H3 clustered histone 1)
- HTRA2 (HtrA serine peptidase 2)
- KHSRP (KH-type splicing regulatory protein)
- MAP3K5 (mitogen-activated protein kinase kinase kinase 5)
- SH3RF1 (SH3 domain containing ring finger 1)
- XIAP (X-linked inhibitor of apoptosis)
